Organism: Rattus norvegicus
Source: miRecords validated targets

Validated targets (1):
- Tp53 (tumor protein p53): PMID 20062521

microRNA: rno-miR-30d
